Gene set: arthritis, juvenile rheumatoid;
Species: Homo sapiens
Database: Harmonizome dataset GAD Gene-Disease Associations
Set type: disease
Association: gene-disease associations curated from genetic association studies
Measurement: genetic association by data aggregation from genome-wide association and other genetic association studies

Genes (8):
C5, CD14, HLA-DRB1, IL2RA, MBL2, PTPN22, TNF, TRAF1
